Organism: Homo sapiens
Source: Enrichr library Rummagene signatures
Set type: gene sets mined from supplementary tables of open-access papers
Resource: https://rummagene.com/

Labelled down (17):
BUB1, CCNA2, CCNB1, CDK1, CDKN3, CSRP1, DLGAP5, E2F2, MELK, NCAPG, NFIB, PACC1, PGM5, SHMT2, SRD5A2, TPX2, UBE2C

Set: PMC6322345-12894 2018 433 MOESM1 ESM.xlsx-Table S7-Supplemental Table S7 Mean Transcript Abundance In Patients With BCR And Without BCR Broken Down By Gleason Score
Study: PMC6322345
